MP_INCREASED_LUTEINIZING_HORMONE_LEVEL
Mus musculus, MSigDB 2026.2.Mm, Mammalian Phenotype Ontology

higher than normal levels of LH

Exact source: MP:0005133

Members (40):
- Adra1b (adrenergic receptor, alpha 1b)
- Afp (alpha fetoprotein)
- Agpat1 (1-acylglycerol-3-phosphate O-acyltransferase 1)
- Ar (androgen receptor)
- Bmyc (brain expressed myelocytomatosis oncogene)
- Bnc1 (basonuclin zinc finger protein 1)
- Chst8 (carbohydrate sulfotransferase 8)
- Csnk1g2 (casein kinase 1, gamma 2)
- Cyp19a1 (cytochrome P450, family 19, subfamily a, polypeptide 1)
- Dhh (desert hedgehog)
- Esr1 (estrogen receptor 1 (alpha))
- Esr2 (estrogen receptor 2 (beta))
- Fancf (Fanconi anemia, complementation group F)
- Foxo3 (forkhead box O3)
- Fshb (follicle stimulating hormone beta)
- Fshr (follicle stimulating hormone receptor)
- Gabbr1 (gamma-aminobutyric acid type B receptor subunit 1)
- Gdf9 (growth differentiation factor 9)
- Gnrh1 (gonadotropin releasing hormone 1)
- Gnrhr (gonadotropin releasing hormone receptor)
- Hsd17b1 (hydroxysteroid (17-beta) dehydrogenase 1)
- Hsd17b3 (hydroxysteroid (17-beta) dehydrogenase 3)
- Inhba (inhibin beta-A)
- Kit (Kit proto-oncogene receptor tyrosine kinase)
- Lhcgr (luteinizing hormone/choriogonadotropin receptor)
- Mir505 (microRNA 505)
- Mkrn3 (makorin, ring finger protein, 3)
- Mrc1 (mannose receptor, C type 1)
- Nos1 (nitric oxide synthase 1, neuronal)
- Npc1 (NPC intracellular cholesterol transporter 1)
- Npffr1 (neuropeptide FF receptor 1)
- Nupr1 (nuclear protein transcription regulator 1)
- Pcyt1b (phosphate cytidylyltransferase 1, choline, beta isoform)
- Prl3c1 (prolactin family 3, subfamily c, member 1)
- Ptgs2 (prostaglandin-endoperoxide synthase 2)
- Tmco1 (transmembrane and coiled-coil domains 1)
- Trim37 (tripartite motif-containing 37)
- Usp26 (ubiquitin specific peptidase 26)
- Vdr (vitamin D (1,25-dihydroxyvitamin D3) receptor)
- Zglp1 (zinc finger, GATA-like protein 1)
